Organism: Homo sapiens
Source: Alliance of Genome Resources disease annotations
Evidence codes: IAGP association of genotype and phenotype; IEP expression pattern; IMP mutant phenotype

Associated genes (6):
- PGF (placental growth factor): marker, IEP PMID:23463017 | implicated, IMP PMID:26861455
- MGMT (O-6-methylguanine-DNA methyltransferase): implicated, IAGP PMID:14501508
- BTC (betacellulin): marker, IEP PMID:10724350
- SLC2A2 (solute carrier family 2 member 2): marker, IEP PMID:12114701; IEP PMID:8421107
- DAXX (death domain associated protein): implicated, IAGP PMID:29212165
- SSTR4 (somatostatin receptor 4): marker, IEP PMID:8132773

Further genes annotated to more specific terms (3):
MEN1, IGF1R, MET

Disease: pancreatic endocrine carcinoma
An islet cell tumor that has material basis in epithelial cells.
Identifier: DOID:1798
Synonyms: carcinoma of endocrine pancreas; islet cell carcinoma; islet cell carcinomas; Islet Cell Tumor, Malignant; malignant neoplasm of islets of Langerhans; pancreatic neuroendocrine carcinoma
Parent terms: is a pancreatic cancer; is a islet cell tumor; is a adenocarcinoma
Child terms with annotated genes: gastrinoma (5)
